Organism: Mus musculus
Source: MSigDB 2026.2.Mm, GO biological process

Members (306):
Arhgef2, Pglyrp2, Runx3, Cftr, Sorl1, Bmp4, Il17d, Tnfaip6, Kdm4a, Trpc5, Trim46, Tbx21, Trpc6, Nfkbid, Hmgb1, Clec2i, Pglyrp3, Ski, Notch1, Foxp3, Dll3, Flt3, Npr2, Smad7, Sema4f,
Cdkl3, Tjp2, Gorasp1, Ntn1, Cldn18, Plxna3, Ccl11, Prtg, Lrrc17, Il2, Dicer1, Clec2g, Stac2, Pik3r1, Thoc5, Tert, Zfp608, B2m, Nkx6-1, Sema3g, Efnb3, Taok3, Brinp1, Mycn, Erfe,
Ctdsp1, Tcta, Tsc2, Ubash3b, Ywhah, Cartpt, Vax1, Clec12a, Hoxa7, Ctla4, Cysltr2, Id4, Wnt7b, Pten, Zbtb46, Irgm1, Daam2, Inpp5d, Ulk2, Zbtb7b, Fstl3, Pthlh, Cbfb, Ptprs, Ascl2,
Ulk1, Cntfr, Pf4, Trpv1, Arhgap4, Frzb, C1qc, Mdk, Ifng, Rara, Fas, Tmem131l, Prdm16, Map2, Stat5a, Bmp7, Ptk2, Rag2, Il4ra, Spinkl, Ltf, Rnf6, Rtn4, D130043K22Rik, Rc3h1,
Sema5a, Appl2, Rflnb, Igf1, Cd74, Inpp4b, Myc, Wnt5a, Idh2, Hes1, Fgl2, Rab44, S1pr3, Gata2, Ldlr, Epha7, Pglyrp1, Lilrb4a, Ptn, Adcyap1, Sox10, Fgf13, Sema6c, Hes5, Trem2,
Trak2, Lrp4, Trim11, Hlx, Nog, Hdac6, Il1a, Socs1, Wnt7a, Trib1, Nf1, Gpr37l1, Cntf, Rest, Nr2e1, Cdk6, Rgma, Fstl4, Pcm1, Igdcc4, Kdm1a, Dtx1, Clec2d, Rflna, Loxl3,
Ryk, Hmgb3, Jak3, Calca, Zfpm1, Wnt3a, Gsk3b, Cd69, Ppp3ca, Trp53, Gpr68, Fgfr3, Lhx2, Hspa9, Il4, Psen1, Lgals1, Mir133b, Pitx3, Foxj1, Apcs, Dusp10, Ntrk3, Kctd11, Wee2,
Tbx6, Socs5, Cav3, Hmga2, Dpysl5, Lag3, Tnfsf18, Hspb1, Fbxw7, Nrarp, Cd44, Id2, Negr1, Ctnnb1, Lingo1, Lin28a, Cdk5, Sfrp1, Cers2, Zc3h12a, Id1, Dlx1, Dnajb11, Cd24a, Rhob,
Ctnna1, Lyn, Nfatc4, Sox11, Rc3h2, Drd3, Gli3, Dab1, Mbd1, Nppc, Shh, Cit, Ttpa, Gdi1, Draxin, Adipoq, Bmpr1a, Gpr55, Bdnf, Nr1d1, Tmem176b, Dlx2, Cdkn2b, Mfn2, Nme1,
Gpr137b, Erbb2, Hook3, F2, Spart, Opcml, Qki, Tgfb1, Syt4, Sema3f, Tlx2, Cdkn2a, Pilrb1, Fbxo7, Slit2, Mt3, Cul4a, Rapgef2, Ephb2, Grb14, Actr3, Zfp35, Mbp, Gpr137, Dynlt1b,
Slc4a2, Tob2, Nkx6-2, Cfl1, Abcc8, Il1b, Pias3, Ifrd1, Tspo, Tnfrsf11b, Ccl3, Atf5, Dip2b, Bcl11a, Runx1, Ntm, Sema6d, Sema3a, Nrp1, Nodal, Bcl6, Pglyrp4, Tmem178, Anxa1, Ptpn2,
Fbn1, Mecp2, Tsc22d1, Sirt2, Tmem98, Syngap1, Ednrb, Irf1, Ccr5, Mag, Atoh1, Tmem176a, Zc3h8, Rnf10, Cdh1, Tnr, Prdx2, Nox1, Rufy3, Shb, Ihh, Vegfa, Ceacam1, Thy1, Wnt3,
Slit1, Ifnb1, Rtn4r, Tnfsf4, Mafb, Gdpd2

Set: GOBP_NEGATIVE_REGULATION_OF_CELL_DEVELOPMENT
negative regulation of cell development
Exact source: GO:0010721
